Organism: Rattus norvegicus
Source: miEAA, GO Annotations indirect mature

microRNAs (15):
- rno-miR-145-5p
- rno-miR-98-5p
- rno-miR-181a-5p
- rno-miR-1-3p
- rno-miR-16-5p
- rno-let-7d-5p
- rno-miR-433-3p
- rno-miR-450a-5p
- rno-miR-29b-3p
- rno-miR-15b-5p
- rno-miR-139-5p
- rno-miR-34a-5p
- rno-miR-132-3p
- rno-miR-206-3p
- rno-miR-133a-3p

microRNA set: cerebral cortex development (GO:0021987)
